# Monocytes, Blood

Organism: Mus musculus
Source: singleCellBase
Tissue: Blood

Markers, PMID 32422235 (2):
- Cd36 (CD36 molecule)
- Csf1r (colony stimulating factor 1 receptor)

Markers, PMID 30283141 (5):
- Adgre1 (adhesion G protein-coupled receptor E1)
- Cd68 (CD68 antigen)
- Fcgr3 (Fc receptor, IgG, low affinity III)
- Itgam (integrin alpha M)
- Mpeg1 (macrophage expressed gene 1)

Markers, PMID 30561324 (2):
- Itgam (integrin alpha M)
- SSC

Markers, PMID 30564855 (10):
Adgre1, Apoe, Cd14, Cd68, Fcgr3, H2-Aa, H2-Eb1, Lgals3, Ly6e, Mafb

Markers, PMID 30890159 (3):
Csf1r Ctsg Irf8

Markers, PMID 32978242 (4):
Ly6c2 Ccl6 Camp Lgals1

Markers, PMID 31439836 (1):
- Csf1r (colony stimulating factor 1 receptor)

Markers, PMID 31574155 (1):
Ms4a7

Markers, PMID 31574155 (1):
- Ms4a7 (membrane-spanning 4-domains, subfamily A, member 7)

Markers, PMID 31803182 (2):
- Itgam (integrin alpha M)
- Ly6Chi CCR2hi monocyte

Markers, PMID 31803182 (2):
CD12b, Patrolling Ly6C_ CX3CR1hi Nr4a1 monocyte

Markers, PMID 31803182 (2):
H2 CD13b

Markers, PMID 31803182 (2):
CD14b H2

Markers, PMID 31803182 (4):
IFN-I CD15b Cd209a H2

Markers, PMID 30283141 (4):
- Cd68 (CD68 antigen)
- Ahnak (AHNAK nucleoprotein)
- Mpeg1 (macrophage expressed gene 1)
- Adgre1 (adhesion G protein-coupled receptor E1)

Markers, PMID 32978242 (4):
Camp, Ccl6, Ly6c2, Clec4d

Markers, PMID 29588278 (3):
Csf1r, Irf8, Ly86

Markers, PMID 32286228 (1):
Ms4a4c

Markers, PMID 32337387 (4):
Cst3 Ctss Cd68 Ly86

Markers, PMID 32413320 (1):
- Itgam (integrin alpha M)

Markers, PMID 30283141 (4):
Ahnak, Mki67, Mpeg1, Stmn1

Markers, PMID 32668198 (5):
- Ccr2 (C-C motif chemokine receptor 2)
- Cd209a (CD209a antigen)
- Csf1r (colony stimulating factor 1 receptor)
- Cx3cr1 (C-X3-C motif chemokine receptor 1)
- Ly6c2 (lymphocyte antigen 6 family memberC2)

Markers, PMID 33147438 (2):
- Irf8 (interferon regulatory factor 8)
- Ms4a6c (membrane-spanning 4-domains, subfamily A, member 6C)

Subtypes: Pre-monocytic cells; Immature monocytes; Cluster 1; Cluster 2; Clusters 3; Clusters 5; Cluster 4; Mature monocytes; Monocyte progenitors; Proliferating promonocytes
Papers: Nascent transcript and single-cell RNA-seq analysis defines the mechanism of action of the LSD1 inhibitor INCB059872 in myeloid leukemia | Single-cell transcriptomics of 20 Mouse organs creates a Tabula Muris | Murine HSCs contribute actively to native hematopoiesis but with reduced differentiation capacity upon aging | The genomic organization and expression pattern of the low-affinity Fc gamma receptors (FcgammaR) in the G_ttingen minipig | GAPA: graph abstraction reconciles clustering with trajectory inference through a topology preserving map of single cells
